# Follicle Stimulating Hormone

Organism: Homo sapiens
Source: Enrichr library PhenGenI Association 2021
Set type: genes mapped to variants associated with a trait
Resource: https://www.ncbi.nlm.nih.gov/gap/phegeni

Genes (50):
- MIR4424 (microRNA 4424)
- KCNA4 (potassium voltage-gated channel subfamily A member 4)
- R3HDM2P2 (R3H domain containing 2 pseudogene 2)
- LINC-PINT (long independently transcribed non-coding RNA, p53 induced transcript)
- TENM4 (teneurin transmembrane protein 4)
- NR6A1 (nuclear receptor subfamily 6 group A member 1)
- SGCD (sarcoglycan delta)
- ADAMTSL1 (ADAMTS like 1)
- GLDN (gliomedin)
- GRIK2 (glutamate ionotropic receptor kainate type subunit 2)
- SPOCK1 (SPARC (osteonectin), cwcv and kazal like domains proteoglycan 1)
- ARMC8P1 (armadillo repeat containing 8 pseudogene 1)
- GYS1 (glycogen synthase 1)
- LOC101927351
- GFOD1 (Gfo/Idh/MocA-like oxidoreductase domain containing 1)
- HSPA8P17 (heat shock protein family A (Hsp70) member 8 pseudogene 17)
- EPHA4 (EPH receptor A4)
- CYP19A1 (cytochrome P450 family 19 subfamily A member 1)
- LINC01122 (long independently transcribed non-coding RNA 1122)
- DSCAM (DS cell adhesion molecule)
- DCC (DCC netrin 1 receptor)
- SGMS2 (sphingomyelin synthase 2)
- FSHB (follicle stimulating hormone subunit beta)
- RUVBL2 (RuvB like AAA ATPase 2)
- PUS7P1 (pseudouridylate synthase 7 pseudogene 1)
- GUCY1A2 (guanylate cyclase 1 soluble subunit alpha 2)
- STX8 (syntaxin 8)
- RNU6-67P (RNA, U6 small nuclear 67, pseudogene)
- THSD7B (thrombospondin type 1 domain containing 7B)
- LINGO2 (leucine rich repeat and Ig domain containing 2)
- HNRNPA1P13 (heterogeneous nuclear ribonucleoprotein A1 pseudogene 13)
- RPL5P20 (ribosomal protein L5 pseudogene 20)
- MTHFD2P7 (methylenetetrahydrofolate dehydrogenase (NADP+ dependent) 2, methenyltetrahydrofolate cyclohydrolase pseudogene 7)
- GNB4 (G protein subunit beta 4)
- MRPS35P1 (mitochondrial ribosomal protein S35 pseudogene 1)
- MIR124-2HG (MIR124-2 host gene)
- PRPF40A (pre-mRNA processing factor 40A)
- IGFBPL1 (insulin like growth factor binding protein like 1)
- GYG1P2 (glycogenin 1 pseudogene 2)
- LOC102723403 (uncharacterized LOC102723403)
- RPL21P61 (ribosomal protein L21 pseudogene 61)
- SLC25A6P2 (solute carrier family 25 member 6 pseudogene 2)
- SYNE3 (spectrin repeat containing nuclear envelope family member 3)
- RALGPS2 (Ral GEF with PH domain and SH3 binding motif 2)
- MRPS36P1 (mitochondrial ribosomal protein S36 pseudogene 1)
- ZFPM1 (zinc finger protein, FOG family member 1)
- MIR4268 (microRNA 4268)
- RNA5SP94 (RNA, 5S ribosomal pseudogene 94)
- ARL6IP6 (ARF like GTPase 6 interacting protein 6)
- IFITM8P (interferon induced transmembrane protein 8 pseudogene)
